ciliary transition zone assembly
Mus musculus, Gene Ontology annotations

The aggregation, arrangement and bonding together of a set of components to form a ciliary transition zone.

Identifier: GO:1905349
Synonyms: cilial transition zone assembly; cilial transition zone formation; ciliary transition zone formation; cilium transition zone assembly; cilium transition zone formation
Parent terms: is a cellular component assembly; part of cilium assembly
Aspect: biological process
Evidence codes: IBA biological aspect of ancestor; IEA electronic annotation; IMP mutant phenotype; ISO sequence orthology; ISS sequence or structural similarity

Genes annotated directly (3):
- Ccdc66 (coiled-coil domain containing 66): involved in, ISS; IEA; ISO
- Cep290 (centrosomal protein 290): acts upstream of or within, IMP (occurs in kidney epithelial cell) PMID:27002738 | involved in, IBA
- Dzip1l (DAZ interacting protein 1-like): acts upstream of or within, IMP PMID:29487109
